Organism: Homo sapiens
Source: Harmonizome dataset GO Biological Process Annotations 2015
Set type: biological process

Genes (232):
KRCC1 PDK1 RB1CC1 MTDH BLOC1S1 STK32A IFI16 TXLNA SIRT2 PARK7 ITPKC VMP1 STOM LENG9 TREM1 DRAM2 NR2C2 ABL2 QSOX1 FANCC DNAAF2 MRPS10 NRBP2 PLEKHF1 SNTG1
SNRPD1 MYH11 RALB RAB12 GMIP RRAGC PEX13 PFKP TP53INP2 SLC22A3 TFEB AKT1 SUPT3H PRKN ACTRT1 ATG7 PINK1 DPF3 BCL2 ULK2 WDR6 CASP1 DNM1L PGK2 SVIP
HTR2B PAFAH1B2 EVA1B ULK3 CA7 SLC35B3 RASIP1 RFWD3 FAM131B TRIM13 CRNKL1 NTHL1 CLN3 MAP2K1 COX8A PRKG1 KCNK3 FABP1 HTRA2 ZCCHC17 CHMP4A YIPF1 ATP1B1 RAB33A SLC1A4
RNF5 KRT6A PPY TBC1D5 PIK3CA SNRPF SLCO1A2 ZC3H12A SLC35C1 RUBCN FAM13B TMEM39B UVRAG DZANK1 PRKD2 RRAGB RAB33B CD93 LARP1 USP33 FOXO1 MAP1A PNPO RRAGD LMCD1
MSTN LZTS1 HCAR1 TBC1D14 MAPT FCGR3B MAP1LC3B MYLK MT3 TMEM39A C5 BECN1 SUPT5H SMURF1 CISD2 SLC1A3 LRRK2 ULK1 SH3BP4 WAC FANCF HPR ZNF593 SLC6A1 CHMP4B
PLOD2 PI4K2A DAPK1 NDUFB9 TIGAR MAP3K12 AMBRA1 ELAPOR1 DAPK2 SERPINB10 ANXA5 FGFBP1 PIK3CB CHST3 HAX1 TEX38 RAB1B LARP1B PHYHIP ADAMTS7 ALPK1 NUP93 CHAF1B DKKL1 MRPS2
NLRP6 HAPLN1 CSPG5 KRT15 AKR1E2 PIM2 RRAGA RAB7A NPC1 KIF25 BOC GDF5 TP53INP1 ZNF189 VDAC1 MTCL2 NEFM DAPK3 CD163L1 KIAA1549L USP10 CLVS1 DCN SIRT1 SCOC
REP15 OBSCN IPPK PRKAA1 CALCB MTCL3 ASB2 PYCARD GABRA5 SNRPB IFT20 TMEM203 IFT88 PIK3R2 P2RX5 KRT73 MTOR TLK2 FBXL2 IST1 PEX3 ATG13 ERN1 RBIS DAP
SREBF1 ATG4B ABL1 MDH1 BAD SLC37A4 MBD5 MTCL1 LSM4 ACIN1 RIMS3 SFRP4 WDFY3 TP53 EIF2S1 SQSTM1 HERC1 SCFD1 CAPS ADRB2 STAT2 GATA4 ZKSCAN3 DRAM1 TMEM59
PRKAA2 BNIP3 USP13 HSF2BP KAT8 MYOM1 MEX3C

Set: regulation of autophagy
Any process that modulates the frequency, rate or extent of autophagy. Autophagy is the process in which cells digest parts of their own cytoplasm. (Gene Ontology, GO_0010506)
Link: http://amigo.geneontology.org/amigo/term/GO:0010506
